Kinase: Yes/YES1
Species: Homo sapiens
Database: PTMsigDB
Category: kinase substrate sites curated by PhosphoSitePlus

Substrates and sites (16):
- ERBB2 (erb-b2 receptor tyrosine kinase 2): Y877
- CDK4 (cyclin dependent kinase 4): Y17
- ALOX5 (arachidonate 5-lipoxygenase): Y54; Y446; Y43
- GLO1 (glyoxalase I): Y136
- WWTR1 (WW domain containing transcription regulator 1): Y305
- SOCS1 (suppressor of cytokine signaling 1): Y80
- NPHS1 (NPHS1 adhesion molecule, nephrin): Y1193
- WBP2 (WW domain binding protein 2): Y231; Y192
- ANXA2 (annexin A2): Y24
- ETS1 (ETS proto-oncogene 1, transcription factor): Y283
- CDC37 (cell division cycle 37, HSP90 cochaperone): Y4; Y298
- PTK2 (protein tyrosine kinase 2): Y925; Y861
- DPYSL2 (dihydropyrimidinase like 2): Y479
- NFE2L2 (NFE2 like bZIP transcription factor 2): Y576
- YAP1 (Yes1 associated transcriptional regulator): Y407; Y391
- CDKN1B (cyclin dependent kinase inhibitor 1B): Y89; Y88; Y74
